GO term: mitotic spindle organization
Species: Drosophila melanogaster
Database: Gene Ontology annotations
Description: A process that is carried out at the cellular level which results in the assembly, arrangement of constituent parts, or disassembly of the microtubule spindle during a mitotic cell cycle.
Identifier: GO:0007052
Synonyms: mitotic spindle organisation; spindle organization and biogenesis during mitosis
Parent terms: is a spindle organization; is a microtubule cytoskeleton organization involved in mitosis
Child terms with annotated genes: mitotic spindle elongation (17); mitotic spindle disassembly (2); establishment of mitotic spindle asymmetry (8); mitotic spindle assembly (30)
Aspect: biological process
Evidence codes: IBA biological aspect of ancestor; IEA electronic annotation; IMP mutant phenotype; ISS sequence or structural similarity; TAS traceable author statement

Genes annotated directly (40):
- wisp (wispy): involved in, IMP PMID:10747060
- DCTN2-p50 (Dynactin 2, p50 subunit): involved in, ISS; IBA
- Invadolysin (invadolysin): involved in, IMP PMID:15557119
- nudE (nudE): involved in, IMP PMID:19417004
- Dhc64C (Dynein heavy chain 64C): involved in, IMP PMID:15569709; IBA; IEA
- cnn (centrosomin): involved in, IMP PMID:24255106
- Patronin (patronin): involved in, IMP PMID:31284878
- Klp67A (Kinesin-like protein at 67A): involved in, IMP PMID:15958489
- asp (abnormal spindle): involved in, IMP PMID:26620907; IMP PMID:31284878
- Klp10A (Kinesin-like protein at 10A): involved in, IMP PMID:15958489; IMP PMID:31284878
- alphaTub67C (alpha-Tubulin at 67C): involved in, IMP PMID:15864652
- Lkb1 (Lkb1 kinase): involved in, IMP PMID:17507418
- del (deadlock): involved in, IMP PMID:16616913
- dgt5 (dim gamma-tubulin 5): involved in, IMP PMID:17412918
- mei-38 (meiotic 38): involved in, IMP PMID:18757915
- Klp61F (Kinesin-like protein at 61F): involved in, IMP PMID:15958489; IMP PMID:19800237
- ball (ballchen): involved in, IMP PMID:16301329
- dgt4 (dim gamma-tubulin 4): involved in, IMP PMID:17412918
- Tap42 (Two A-associated protein of 42kDa): involved in, IMP PMID:15802506
- Chro (Chromator): involved in, IMP PMID:19632217
- Wdr62 (WD repeat domain 62): involved in, ISS
- Eb1 (Eb1): involved in, TAS PMID:12867052
- Sumo (Small ubiquitin like modifier): involved in, IMP PMID:19529778
- PCNA (Proliferating cell nuclear antigen): involved in, IMP PMID:11290306
- Klp3A (Kinesin-like protein at 3A): involved in, IMP PMID:14528012; IBA
- feo (fascetto): involved in, IMP PMID:15341744
- mars (mars): involved in, IMP PMID:19174464; IMP PMID:23593258; IBA
- chb (chromosome bows): involved in, IMP PMID:10899121; IMP PMID:12034769; IMP PMID:12538517
- dgt6 (dim gamma-tubulin 6): involved in, IMP PMID:17412918; IMP PMID:31284878
- tacc (transforming acidic coiled-coil protein): involved in, TAS PMID:12325124; IEA
- Det (Deterin): involved in, IMP PMID:24255106; IBA
- sub (subito): involved in, IMP PMID:17077127
- pav (pavarotti): involved in, IMP PMID:15958489
- Orc5 (Origin recognition complex subunit 5): involved in, IMP PMID:11290306
- cv-c (crossveinless c): involved in, IMP PMID:18283112
- ncd (non-claret disjunctional): involved in, IMP PMID:15958489
- Slik (Sterile20-like kinase): involved in, IMP PMID:18283112
- Orc2 (Origin recognition complex subunit 2): involved in, IMP PMID:11290306
- dgt3 (dim gamma-tubulin 3): involved in, IMP PMID:17412918
- dpa (disc proliferation abnormal): involved in, IMP PMID:11290306

Genes annotated directly: involved in, IBA (10):
aurA, aurB, CG2104, CG8509, DCTN6-p27, gammaTub23C, gammaTub37C, msps, polo, Ptpa

Further genes annotated to more specific terms (30):
- Aladin (aladin)
- borr (borealin-related)
- CG12010 (uncharacterized protein)
- CG13137 (uncharacterized protein)
- CG42399 (uncharacterized protein)
- DCTN1-p150 (Dynactin 1, p150 subunit)
- dgt2 (dim gamma-tubulin 2)
- Elp1 (Elongator complex protein 1)
- Elp2 (Elongator complex protein 2)
- Elp3 (Elongator complex protein 3)
- Elp4 (Elongator complex protein 4)
- Elp5 (Elongator complex protein 5)
- Elp6 (Elongator complex protein 6)
- Incenp (Inner centromere protein)
- mgr (merry-go-round)
- Mgtor (Megator)
- msd1 (mitotic spindle density 1)
- msd5 (mitotic spindle density 5)
- mst (misato)
- Mzt1 (Mitotic spindle organizing protein 1)
- pont (pontin)
- RacGAP84C (Rac GTPase activating protein at 84C)
- Rok (Rho kinase)
- sau (sauron)
- sofe (sister of feo)
- spas (spastin)
- TER94 (Transitional endoplasmic reticulum 94)
- tum (tumbleweed)
- Vhl (von Hippel-Lindau)
- wac (wee Augmin)
